carbohydrate:monoatomic cation symporter activity
Bos taurus, Gene Ontology annotations

Enables the transfer of a solute or solutes from one side of a membrane to the other according to the reaction: sugar(out) + cation(out) = sugar(in) + cation(in).

Identifier: GO:0005402
Synonyms: cation/sugar symporter activity; cation:sugar symporter activity
Parent terms: is a carbohydrate transmembrane transporter activity; is a solute:monoatomic cation symporter activity
Child terms with annotated genes: carbohydrate:proton symporter activity (3); D-glucose:sodium symporter activity (3); L-ascorbate:sodium symporter activity (1); sucrose:monoatomic cation symporter activity (2); galactose:sodium symporter activity (1); mannose:sodium symporter activity (1); fructose:sodium symporter activity (1)
Aspect: molecular function
Evidence codes: IEA electronic annotation

Genes annotated directly (2):
- SLC5A10 (solute carrier family 5 member 10): enables, IEA
- SLC5A9 (solute carrier family 5 member 9): enables, IEA

Further genes annotated to more specific terms (7):
- SLC23A2 (solute carrier family 23 member 2)
- SLC45A1 (solute carrier family 45 member 1)
- SLC45A3 (solute carrier family 45 member 3)
- SLC45A4 (solute carrier family 45 member 4)
- SLC5A1 (solute carrier family 5 member 1)
- SLC5A11 (solute carrier family 5 member 11)
- SLC5A3 (solute carrier family 5 member 3)
